Set: ANAPHASE-PROMOTING AND CELL CYCLE KINASE COMPLEXES
Species: Homo sapiens
Database: Enrichr library CM4AI U2OS Protein Localization Assemblies
Set type: subunits of a protein complex or assembly
Resource: https://cm4ai.org/

Genes (29):
ANAPC1, ANAPC10, ANAPC5, ANAPC7, BORA, BUB1, CCNA1, CCNA2, CCND1, CCNE1, CDC20, CDC26, CDC27, CDK1, CDK2, CDKN1C, CDKN3, CDPF1, CKS1B, CTSA, CUEDC2, E2F4, FBXO5, FZR1, L3MBTL1,
LIN37, NEK2, RBL1, RTKN2
